Gene list: Tyrphostin AG 879 CTD 00002961
Species: Homo sapiens
Database: Enrichr library DSigDB
Set type: genes related to a drug: targets, kinase assay hits, perturbation signatures and literature links
Resource: http://tanlab.ucdenver.edu/DSigDB/DSigDBv1.0/

Genes (22):
AHR, CBX1, CYP3A4, CYP2C9, VDR, KCNH2, EHMT2, RGS4, HSD17B10, ALOX15B, KLK3, GMNN, GLS, ALDH1A1, THPO, TSHR, HIF1A, CYP2C19, TDP1, CYP1A2, MPHOSPH8, IL6
